# RHO GTPases activate IQGAPs

Organism: Rattus norvegicus
Source: Reactome, Enrichment Map gene sets
Note: members projected from human orthologs

Genes (7):
Calm3, Cdc42, Clip1, Iqgap1, Iqgap2, Iqgap3, Rac1

Identifier: 10186469
